Compound: hydrocortisone succinate
Species: Homo sapiens
Database: Probes & Drugs

Targets (5):
- HIF1A (hypoxia inducible factor 1 subunit alpha): biochemical pActivity 6.15
- NR3C1 (nuclear receptor subfamily 3 group C member 1): agonist; cellular pActivity 6.72; drug target
- AMPC: biochemical pActivity 6.2
- RORC (RAR related orphan receptor C): biochemical pActivity 4.6
- PMP22 (peripheral myelin protein 22): biochemical pActivity 4.07
